snRNA 3'-end processing (GO:0034472)
Caenorhabditis elegans, WormEnrichr library GO Biological Process 2018

Set type: genes annotated to a Gene Ontology biological process

Genes (13):
- crn-5 (Exosome complex component RRP46 homolog)
- exos-2 (Exosome complex component RRP4 homolog)
- exos-3 (Exosome complex component RRP40)
- exos-4.1 (Putative exosome complex component RRP41)
- exos-4.2 (Exoribonuclease phosphorolytic domain-containing protein)
- exos-7 (Ribosomal RNA-processing protein 42)
- exos-8 (Ribosomal RNA-processing protein 43)
- exos-9 (Exosome complex component RRP45)
- ints-1 (Integrator complex subunit 1 RPB2-binding domain-containing protein)
- ints-2 (INTegrator complex Subunit homolog)
- ints-6 (VWFA domain-containing protein)
- parn-2 (Target of EGR1 protein 1)
- usip-1 (U6 snRNA-specific terminal uridylyltransferase)
